# fat cell proliferation (GO:0070341)

Organism: Mus musculus
Source: miEAA, GO Annotations indirect mature

microRNAs (2):
mmu-miR-24-3p, mmu-miR-324-3p
